Organism: Homo sapiens
Source: Rat Genome Database disease ontology annotations
Evidence codes: IAGP association of genotype and phenotype

Genes annotated directly (1):
- DONSON (DNA replication fork stabilization factor DONSON): IAGP from ClinVar; IAGP from OMIM; IAGP from ClinVar PMID:25741868

Disease: Meier-Gorlin syndrome 10
A Meier-Gorlin syndrome that is characterized by intrauterine growth retardation, short stature with proportionate microcephaly, microtia, and absent or hypoplastic patellae and that has material basis in homozygous mutation in the DONSON gene on chromosome 21q22.
Identifier: DOID:0051070
Parent terms: is a autosomal recessive disease; is a Meier-Gorlin syndrome
